gastric gland atrophy
Mus musculus, Mouse Genome Informatics, Mammalian Phenotype annotations of single-gene genotypes

acquired diminution of the size of any of the gastric glands, associated with wasting as from death and reabsorption of cells, diminished cellular proliferation, decreased cellular volume, pressure, ischemia, malnutrition, reduced function or malfunction, or hormonal change

Identifier: MP:0013567
Synonyms: fundic gland atrophy; fundus gland atrophy; gastric follicle atrophy; oxyntic gland atrophy; Wassmann gland atrophy
Parent terms: is a abnormal gastric gland morphology

Genes whose perturbation gives this phenotype (2):
- Ca9 (carbonic anhydrase 9): Car9<tm1Spas>/Car9<tm1Spas> PMID:16217040
- Gkn2 (gastrokine 2): Gkn2<tm1.1(KOMP)Vlcg>/Gkn2<tm1.1(KOMP)Vlcg> PMID:26974160
